GO term: dolichyl-phosphate beta-glucosyltransferase activity
Species: Arabidopsis thaliana
Database: Gene Ontology annotations
Description: Catalysis of the reaction: UDP-glucose + dolichyl phosphate = UDP + dolichyl beta-D-glucosyl phosphate.
Identifier: GO:0004581
Parent terms: is a UDP-glucosyltransferase activity
Aspect: molecular function
Evidence codes: IEA electronic annotation

Genes annotated directly (1):
- AT2G39630 (Nucleotide-diphospho-sugar transferases superfamily protein): enables, IEA
